Organism: Mus musculus
Source: Enrichr library KOMP2 Mouse Phenotypes 2022
Set type: genes associated with a phenotype
Resource: https://www.mousephenotype.org/

Genes (43):
Abca4, Fbrsl1, Ube2g1, Arpc1b, Gna11, Cbx5, Ushbp1, Cpap, Wdr37, Asxl1, Setd5, Sel1l, Fbn2, Rhou, Dnase1l2, Spred1, Fgf20, Selenon, Dscc1, Zscan2, Slc25a21, Bptf, Tmem248, Mysm1, Os9,
Ttc28, Fggy, Slc29a1, Sirt3, Arpc2, Ppp5c, Ankrd13a, Setd3, Xbp1, Gbx1, Scn3b, Kat14, Lyplal1, Il12a, Pdss2, Rnf168, Ppp1r42, Tmc6

Gene list: Vertebral Fusion (MP:0004609)
